GO term: peptidyl-aspartic acid hydroxylation
Species: Mus musculus
Database: Gene Ontology annotations
Description: The hydroxylation of peptidyl-aspartic acid to form peptidyl-hydroxyaspartic acid.
Identifier: GO:0042264
Parent terms: is a protein hydroxylation
Aspect: biological process
Evidence codes: IDA direct assay

Genes annotated directly (1):
- Asph (aspartate-beta-hydroxylase): acts upstream of or within, IDA PMID:11773073
